Organism: Homo sapiens
Source: DSigDB
Evidence: approved drug, ChEMBL activity

Targets (7):
- CYP2C9 (cytochrome P450 family 2 subfamily C member 9)
- CYP2C19 (cytochrome P450 family 2 subfamily C member 19)
- NCOA3 (nuclear receptor coactivator 3): IC50 7533.0 nM
- CYP1A2 (cytochrome P450 family 1 subfamily A member 2)
- CYP3A4 (cytochrome P450 family 3 subfamily A member 4)
- CYP2D6 (cytochrome P450 family 2 subfamily D member 6 (gene/pseudogene))
- EHMT2 (euchromatic histone lysine methyltransferase 2): Potency 11220.2 nM

Compound: cytarabine
